developmental cardiac valvular defect
Saccharomyces cerevisiae S288C, Alliance of Genome Resources disease annotations

A physical disorder that has material basis in homozygous or compound heterozygous mutation in the PLD1 gene on chromosome 3q26.

Identifier: DOID:0080633
Synonyms: cardiac valvular dysplasia 1; CVDP1; PLD1-related condition; PLD1-RELATED DISORDERS
Parent terms: is a Cardiac Valvular Dysplasia
Evidence codes: IEA electronic annotation; ISS sequence or structural similarity

Associated genes (3):
- ADE3 (trifunctional formate-tetrahydrofolate ligase/methenyltetrahydrofolate cyclohydrolase/methylenetetrahydrofolate dehydrogenase ADE3): implicated via orthology, IEA based on MTHFD1 (Hsa)
- SPO14 (phospholipase D): implicated via orthology, IEA based on PLD1 (Hsa) | implicated, ISS based on PLD1 (Hsa) PMID:27799408
- MIS1 (trifunctional formate-tetrahydrofolate ligase/methenyltetrahydrofolate cyclohydrolase/methylenetetrahydrofolate dehydrogenase MIS1): implicated via orthology, IEA based on MTHFD1 (Hsa)
